Organism: Homo sapiens
Source: Harmonizome dataset Rummagene Transcription Factor Associations 2026
Set type: transcription factor
Association: gene-transcription factor associations from automated text-mining of biomedical literature
Measurement: association by text-mining

Genes (48):
KLF2, ETV7, EBF1, ZNF354C, FOXM1, IRF1, HSF1, CDX1, ELF1, GABPA, ELK1, IK, FOXL1, KLF4, ING4, HSF4, HMGA1, ETS2, HOXA13, CDX2, E2F3, KLF17, JUN, LHX2, EGR1,
KLF6, ELF5, FLI1, AHR, FOXA3, FOXO3, CPEB1, RUNX1, FOSL1, FOXP3, IRF7, GATA2, FOXO1, GATA4, CEBPA, GATA3, GUCY2D, GTF2IRD1, EHF, FOXJ3, GATA1, FOXA1, HDAC1

Set: PMC6241693-copd-13-3733.nxml--TP53_TP53
Study: PMC6241693
